Relations of Homo sapiens ERP29 in curated interaction databases, through Pathway Commons

ERP29 interacts with ACE2 (BioGRID) [PMID 36584595]; ADAMTS6 (IntAct/BioGRID) [PMID 30021884]; ADIPOQ (IntAct/BioGRID) [PMID 32296183]; AFF3 (IntAct/BioGRID) [PMID 30021884]; AGR2 (BioGRID) [PMID 30575818, 31436131]; AKAP1 (BioGRID) [PMID 34079125]; ALDH16A1 (IntAct/BioGRID) [PMID 28514442, 33961781]; AMOTL2 (IntAct/BioGRID) [PMID 30021884]; ARSB (IntAct/BioGRID) [PMID 28514442, 33961781]; ATF2 (IntAct/BioGRID) [PMID 22304920]; AXL (IntAct/BioGRID) [PMID 35384245]; BAG1 (BioGRID) [PMID 34428256]; BAP1 (BioGRID) [PMID 35446349]; BDP1 (IntAct/BioGRID) [PMID 30021884]; BIRC3 (BioGRID) [PMID 30948266]; BMI1 (IntAct) [PMID 34316702]; BMP10 (IntAct/BioGRID) [PMID 32296183]; C3orf52 (IntAct/BioGRID) [PMID 32296183]; CALD1 (BioGRID) [PMID 30021884]; CALR (IntAct/BioGRID) [PMID 30021884]; CALR3 (BioGRID) [PMID 31056421, 34079125]; CALU (BioGRID) [PMID 34079125]; CANX (BioGRID) [PMID 35271311]; CCNF (BioGRID) [PMID 33729478]; CENPF (IntAct/BioGRID) [PMID 30021884].
ERP29 interacts with CFTR (IntAct) [PMID 36012204]; CHMP4C (BioGRID) [PMID 31586073]; CIAO1 (BioGRID) [PMID 23891004]; COL1A1 (IntAct) [PMID 26848503]; CTNNBL1 (BioGRID) [PMID 34133714]; CTSB (BioGRID) [PMID 34709727]; CTSL (BioGRID) [PMID 34709727]; CTSS (BioGRID) [PMID 34709727]; CYB5R3 (BioGRID) [PMID 31536960]; DERA (IntAct/BioGRID) [PMID 28514442, 33961781]; DESI1 (IntAct/BioGRID) [PMID 32296183]; DET1 (BioGRID) [PMID 37689310]; DNAJB11 (BioGRID) [PMID 33957083]; DNAJB14 (BioGRID) [PMID 33957083]; DNAJB9 (BioGRID) [PMID 33957083]; DNAJC10 (BioGRID) [PMID 33957083]; DNAJC3 (BioGRID) [PMID 33957083]; DNAJC30 (BioGRID) [PMID 33957083]; DPP4 (BioGRID) [PMID 34709727]; EDEM3 (BioGRID) [PMID 28366632]; EGLN1 (IntAct/BioGRID) [PMID 30021884]; EPHA10 (IntAct/BioGRID) [PMID 35384245]; EXOC5 (IntAct/BioGRID) [PMID 28514442]; FGFR4 (IntAct/BioGRID) [PMID 35384245]; GLB1L (IntAct/BioGRID) [PMID 28514442, 33961781].
ERP29 interacts with GLP1R (BioGRID) [PMID 23864651]; GTF2I (IntAct/BioGRID) [PMID 30021884]; H2AX (IntAct/BioGRID) [PMID 20000738]; HADHB (BioGRID) [PMID 31536960]; HLA-B (IntAct) [PMID 17353931]; HLA-DPB1 (IntAct/BioGRID) [PMID 28514442]; HMG20B (IntAct/BioGRID) [PMID 32296183]; HNF4A (BIND) [PMID 14988562]; HNRNPH1 (BioGRID) [PMID 26760575]; HSPA13 (BioGRID) [PMID 33957083]; HSPA5 (BioGRID/HPRD) [PMID 9492298, 33957083]; HSPB1 (BioGRID) [PMID 25277244, 26344197]; HUWE1 (BioGRID) [PMID 25147182]; IDS (BioGRID) [PMID 33961781]; IKBKE (IntAct) [PMID 17353931]; LMNA (BioGRID) [PMID 35271311]; LRRC59 (BioGRID) [PMID 34079125]; LRRK2 (IntAct/BioGRID) [PMID 31046837]; MAPT (IntAct) [PMID 35063084]; MCC (IntAct) [PMID 17353931]; MICALL2 (IntAct/BioGRID) [PMID 30021884]; MST1R (IntAct/BioGRID) [PMID 35384245]; MTNR1A (BioGRID) [PMID 26514267]; MTNR1B (BioGRID) [PMID 26514267]; MYC (BioGRID) [PMID 29467282, 36424410].
ERP29 interacts with MYEF2 (BioGRID) [PMID 35831314]; NAV1 (IntAct/BioGRID) [PMID 30021884]; NFKBIZ (IntAct/BioGRID) [PMID 30021884]; NOP56 (BioGRID) [PMID 34079125]; NRM (IntAct/BioGRID) [PMID 32296183]; NTRK1 (BioGRID) [PMID 25921289]; OTUB1 (IntAct/BioGRID) [PMID 26752685]; OTULIN (BioGRID) [PMID 36398858]; PDIA4 (BioGRID) [PMID 34079125]; PLD4 (BioGRID) [PMID 35007762]; PLD6 (BioGRID) [PMID 35007762]; POLRMT (IntAct/BioGRID) [PMID 30021884]; PRKN (BioGRID) [PMID 35256949]; PRR16 (IntAct/BioGRID) [PMID 30021884]; PUF60 (BioGRID) [PMID 34133714]; RAF1 (BioGRID) [PMID 36244648]; RIGI (BioGRID) [PMID 32513696]; SDSL (BioGRID) [PMID 35831314]; SEC61B (BioGRID) [PMID 34079125]; SERPINE1 (IntAct/BioGRID) [PMID 30833792]; SGTA (IntAct/BioGRID) [PMID 32296183]; SGTB (IntAct/BioGRID) [PMID 32296183]; SLC25A5 (BioGRID) [PMID 30021884]; SLC35B4 (IntAct/BioGRID) [PMID 32296183]; SLC38A7 (IntAct/BioGRID) [PMID 32296183].
ERP29 interacts with SP140 (IntAct/BioGRID) [PMID 30021884]; SYNE3 (BioGRID) [PMID 34079125]; TAGLN (IntAct) [PMID 32774160]; TCTN1 (IntAct/BioGRID) [PMID 26638075]; TCTN3 (IntAct/BioGRID) [PMID 26638075]; TFRC (BioGRID) [PMID 34709727]; TGOLN2 (BioGRID) [PMID 35696571]; TMBIM6 (IntAct/BioGRID) [PMID 32296183]; TMEM106B (BioGRID) [PMID 33545068]; TMEM86B (IntAct/BioGRID) [PMID 32296183]; TRIM25 (BioGRID) [PMID 29117863]; TRIM67 (BioGRID) [PMID 36215168]; TSPO2 (IntAct/BioGRID) [PMID 32296183]; TTN (IntAct/BioGRID) [PMID 30021884]; UBE2O (IntAct/BioGRID) [PMID 30021884]; UBLCP1 (BioGRID) [PMID 26344197]; UBQLN1 (IntAct/BioGRID) [PMID 32296183]; UBQLN2 (IntAct/BioGRID) [PMID 32296183]; UBQLN4 (IntAct/BioGRID/HPRD) [PMID 16713569]; UGT2B7 (IntAct) [PMID 24366439]; VAPA (BioGRID) [PMID 34079125]; VCP (BioGRID) [PMID 35562734]; WWP1 (IntAct/BioGRID) [PMID 30021884]; ZRANB1 (BioGRID) [PMID 35944360].